Organism: Mus musculus
Source: Rat Genome Database disease ontology annotations
Evidence codes: IAGP association of genotype and phenotype; ISO sequence orthology

Genes annotated directly (1):
- Atp9a (ATPase, class II, type 9A): IAGP from MouseDO; ISO from OMIM; ISO from ClinVar PMID:25741868

Disease: neurodevelopmental disorder with poor growth and behavioral abnormalities
An autosomal recessive intellectual developmental disorder that is characterized by global developmental delay, moderately to severely impaired intellectual development, often with absent speech, and behavioral abnormalities, including hyperactivity, short attention span, and ADHD and that has material basis in homozygous or compound heterozygous mutation in the ATP9A gene on chromosome 20q13.
Identifier: DOID:0081444
Synonyms: NEDGBA
Parent terms: is a autosomal recessive intellectual developmental disorder; is a Growth Disorders
